Organism: Mus musculus
Source: miEAA, miRPathDB GO Biological process mature

microRNAs (1):
mmu-miR-33-5p

microRNA set: positive regulation of vascular smooth muscle cell proliferation
